Gene set: newborn respiratory distress syndrome
Species: Homo sapiens
Database: Harmonizome dataset DISEASES Text-mining Gene-Disease Association Evidence Scores
Description: A respiratory failure that is characterized by deficiency of the surfactant coating the inner surface of the lungs, by failure of the lungs to expand and contract properly during breathing with resulting collapse, and by the accumulation of a protein-containing film lining the alveoli and their ducts. (Human Disease Ontology, DOID_12716)
Set type: disease
Association: gene-disease associations from automated text-mining of biomedical literature
Measurement: association by text-mining

Genes (204):
SFTPB, ABCA3, SFTPC, TTN, SFTPA1, SERPINH1, PROS2P, CHPT1, AOPEP, TRH, SERPINC1, ALB, LPCAT1, PCYT1B, NKX2-1, INS, OR7E87P, TEF, SFTPD, GLS2, LSR, GPR162, PLG, RAB9A, SOD2,
SFTA3, FTSJ1, SFTPA2, CXCL8, SCGB1A1, PLA2G1B, FOXA2, LPCAT3, IL6, PLA2G10, GRP, PHF5A, NR3C1, IL1B, NDST1, TNF, NPPA, OXTR, MMADHC, GSX2, AP2M1, F2, C5AR1, SLC6A11, CRP,
FN1, SCNN1A, SCNN1G, KLHL20, F3, SERPINA7, SAP18, ELANE, CEPT1, CPVL, KLHL17, EDN1, CAT, IPO13, ISX, PLA2G2A, INPP5J, DNM1, GPX5, GPX4, KLKB1, S100A12, CDH8, ITGAM, GPX1,
APEH, CHRFAM7A, NPSR1, CHKA, FGFR4, PLAT, TAF8, IL10, UAP1, PGF, PRRC2A, CP, SELL, MMP8, MPO, TADA3, ACE, EMX1, POMC, GCSH, SLC38A4, PER2, DSPP, IL1A, PFDN4,
HSD11B1, INSM1, SERPINE1, PRAMEF6, ITM2B, MLN, ZSCAN1, CALCA, F5, HOXB8, SLC6A15, DLX1, FLT1, CNMD, MMP9, FGF10, MMP2, PER1, CCDC34, CSH1, MGAM, CDKN1C, EPGN, DHRS2, PRL,
CSH2, STK10, SULT4A1, LRRC38, HOXA4, VEGFA, ASIC2, F7, MZF1, PLEKHG5, GCLC, ERAS, MLX, HADHB, A1BG, NFATC3, GPANK1, ATP7B, MPIG6B, KLHL2, INSIG1, RICTOR, GCNT4, GUSB, OLIG1,
PHF12, OR10K2, CSF2, NPAT, DSP, SLC25A18, AVP, ADCY9, IL18RAP, INSIG2, CCL3, KDR, PEX10, TNNT2, ICAM1, THBD, ALPG, ALPP, ALPL, PPAN, CHAD, GCNT1, TIMP1, IL18R1, NTS,
CENPS, IGLV5-52, OR4F29, PLCH2, SCO2, CFB, MRPL58, CKAP2, DYNC1I2, TGFB1, MFRP, CUTA, PRSS1, RAB3D, SSB, TF, COX5A, ESAM, FGF7, LNPEP, MMP1, CCL22, B2M, POLL, HSD17B2,
EGLN2, AREG, HOXA5, CRH
